# phosphatidylserine-phosphatidylinositol-4-phosphate exchange activity

Organism: Rattus norvegicus
Source: Gene Ontology annotations
Aspect: molecular function
Evidence codes: IEA electronic annotation; ISO sequence orthology

Catalysis of the reaction: a 1,2-diacyl-sn-glycero-3-phospho-(1D-myo-inositol 4-phosphate)(out) + a 1,2-diacyl-sn-glycero-3-phospho-L-serine(in) = a 1,2-diacyl-sn-glycero-3-phospho-(1D-myo-inositol 4-phosphate)(in) + a 1,2-diacyl-sn-glycero-3-phospho-L-serine(out). This reaction results in the exchange of phosphatidylserine (PS) for phosphatidylinositol-4-phosphate (PI(4)P) between membranes.

Genes annotated directly (6):
- Osbpl6 (oxysterol binding protein-like 6): enables, ISO
- Osbpl11 (oxysterol binding protein-like 11): contributes to, ISO
- Osbpl10 (oxysterol binding protein-like 10): contributes to, IEA; ISO | enables, ISO
- Osbpl5 (oxysterol binding protein-like 5): contributes to, IEA; ISO
- Osbpl9 (oxysterol binding protein-like 9): contributes to, ISO | enables, ISO
- Osbpl8 (oxysterol binding protein-like 8): contributes to, IEA; ISO

Identifier: GO:0160270
Parent terms: is a phosphatidylserine transfer activity; is a lipid exchange activity
